Organism: Saccharomyces cerevisiae S288C
Source: Gene Ontology annotations
Aspect: molecular function
Evidence codes: IEA electronic annotation

Genes annotated directly (2):
- BIO1: enables, IEA
- YJR154W (uncharacterized protein): enables, IEA

GO term: phytanoyl-CoA dioxygenase activity
Catalysis of the reaction: 2-oxoglutarate + O2 + phytanoyl-CoA = 2-hydroxyphytanoyl-CoA + CO2 + succinate.
Identifier: GO:0048244
Parent terms: is a 2-oxoglutarate-dependent dioxygenase activity
